microRNA set: Chromosome 18
Species: Gallus gallus
Database: miEAA, miRBase Chromosomes mature

microRNAs (27):
- gga-miR-3064-3p
- gga-miR-3064-5p
- gga-miR-12232-5p
- gga-miR-1748
- gga-miR-6599-3p
- gga-miR-12231-5p
- gga-miR-7443-5p
- gga-miR-1637
- gga-miR-338-3p
- gga-miR-1652
- gga-miR-1561
- gga-miR-6516-3p
- gga-miR-338-5p
- gga-miR-6551-5p
- gga-miR-1765
- gga-miR-6551-3p
- gga-miR-6599-5p
- gga-miR-12231-3p
- gga-miR-193a-3p
- gga-miR-7443-3p
- gga-miR-365-2-5p
- gga-miR-193a-5p
- gga-miR-365-3p
- gga-miR-1580
- gga-miR-12232-3p
- gga-miR-6516-5p
- gga-miR-1672
